Transcription factor: ZNF600 (zinc finger protein 600)
Species: Homo sapiens
Database: ChEA3 tissue library, adipose
Content: genes co-expressed with the factor in samples of this tissue

Co-expressed genes (300):
KLRA1P, CFAP44, ANKRD20A17P, ZNF337, ZNF211, ZNF23, RRN3P1, AP4B1, RBM5, IK, ZNF22, PLGLB1, IFNAR2, IDS, PEX1, CREB1, AGAP4, DENND6A, KRABD4, SPOPL, ZNF596, SEC16B, VXN, OGFRL1, AC005154.7,
CCDC39, BMS1P3, PCGF3, IRAG2, HCG27, RNASE4, ZNF529, UBE2L5, ATP6AP1L, CHMP4A, MED4, C21orf91, SH3BP5, ANKRD18DP, DCUN1D2, OBI1, TMEM62, ZNF700, RP11-159D12.5, FAM149B1, RCAN3, PIGL, RP11-1023L17.1, AKTIP, ABCB4,
BBOF1, PAXBP1, RP4-777O23.3, PZP2P, ERMAP, EMP2, RP11-96C23.11, SYNJ2BP, MEF2C, SNAP23, CTD-2649C14.1, SEPTIN7P2, RP11-504P24.3, RP11-488L18.4, NAB1, CELF6, AGAP9, ZNF137P, AC010547.9, ANKRD20A4P, CDC14A, CXXC4, ZNF133, MOSMO, WEE2,
LRRC37BP1, RP11-6L6.2, SSPN, ZNF33A, FAM184A, CFAP70, SMAD1, LASP1NB, ZRANB2, RBM26, RP11-419C5.2, ATOSA, PCED1B, RP11-295P9.13, ZNF550, SP140, CDK3, GUCY2C, SIGLEC17P, SSUH2, TUBGCP3, BP-2189O9.2, RPAIN, SETMAR, FPGT-TNNI3K,
ZNF525, AP003419.11, RP11-141C7.2, CAPN3, MRPL35P2, NBPF8, OFD1, AC007326.1, BTBD3, AGAP5, NUDT3, ARIH2, AC068279.3, GOLGA8M, STIM2, TRIM52, LRRC77P, TLR2, MRPS31, WASHC2C, POLR1HASP, GATAD1, GPR65, SNRK, NKAPP1,
ANKRD6, ZFP90, HNRNPU, SAPCD1, CLUHP3, WASHC2A, KIAA0040, ABO, ULK4P1, SPAAR, MYLK4, SLC71A3P, GFOD3P, AGAP6, LAP3, DDX19B, KIZ, NT5DC1, RP11-755J8.1, CIBAR1, DGKE, CD33, ZNF83, TRGV4, CTXND1,
ZMAT1, ASRGL1, TMC7, CASP8AP2, SIGLEC10, CCDC146, SEPTIN2, FAM231D, SLC16A6P1, PIP4P2, P2RY1, ZNF701, TMEM260, ZNF518A, CD27, ROCK1, LARP7, HMGN2P15, PNISR, XXBAC-BPG181B23.6, PDPR, PAIP2, RP11-33B1.1, ZBED5, RBM25,
GABARAPL1, SIGLEC6, AC007875.2, KCNJ8, SMIM10L2A, MSH5-SAPCD1, ZNF267, ERVK3-1, TMF1, ZNF564, INCA1, SEC22B, MTRF1L, OR7E13P, OR2C3, RP11-551L14.8, PGGT1B, PPIEL, HMGB1, CALCB, SNCAIP, HSD17B11, TRBV27, HNRNPCP7, CCPG1,
CTD-2104P17.1, ZNF224, RPL23AP87, PGR, LRRC7, FBXW10B, FAM91A1, ZNF839, AC097374.2, CCNT2, CYP4F60P, DMTF1, NUP107, ZFP92, ST13, XX-CR54.1, PNOC, SDHAP1, SENP7, RBM48, ARGLU1, DNAJC27, ANKRD18EP, CCRL2, SASH3,
NUP210P3, CIMIP6, NKTR, IFNG, MYO1H, TIA1, ZNF75D, ERLEC1P1, RIMKLB, TAB3, TAL1, ZNF140, AGAP10P, TRGV3, NEK3, SIAH1, PPP1R2, GJA5, TRGV2, API5, CHRFAM7A, ARK2N, SRSF11, CD101, RP11-369J21.13,
NFATC3, ZNF736, ZNF512, DONSON, BTG1P1, TRGV8, BEND7, RFPL3S, COCH, AMY2B, NBPF11, LRRC37A6P, SIGLEC14, STAT4, RP11-693N9.2, CECR7, RMP64, IFT38, CASP1, DYNC1LI2, NINJ2, LUC7L3, MS4A15, EDRF1, FBXO25,
LILRA4, ZNF727, ZMYM6, ACSM5, KIF27, PRPF38B, BP-2171C21.2, RP11-266K4.1, ZCCHC18, IGSF22, AP000347.4, SPDYE18, CFAP47, ENDOU, RP11-119J18.1, ZNF256, RP13-33H18.1, RP11-392E22.9, CTB-167G5.6, RP11-255H23.2, CALM1, RP11-248C1.3, SCIMP, RNASE7, PNN
